Organism: Mus musculus
Source: Enrichr library Allen Brain Atlas
Set type: genes expressed above or below the brain average in a brain structure
Resource: http://www.brain-map.org/

Up-regulated or higher (301):
Abca1, Ache, Adgrg6, Adipor1, Aff4, Aida, Alkbh6, Amigo2, Amigo3, Antkmt, Ap1m2, Apln, Apoh, Appl2, Aqp2, Areg, Arhgap5, Arl4c, Atp2a3, Atp6v1b1, Atp6v1g3, Atpsckmt, Avil, Baz2b, Bnc2,
Brix1, Btbd2, Btnl9, Bud23, C11ORF53, C19ORF81, C1ORF112, C3ar1, C3ORF58, C5ORF63, C6ORF201, C8a, Cad, Calcb, Casq2, Cbln1, CCL3L3, Cct7, Cd80, Cdc7, Cdx4, Cecr2, Cep290, Cep295nl, Cep76,
Chd7, Chn2, Cip2a, Cited1, Col18a1, Col1a2, Commd7, Coxfa4l2, Cp, Cpxm1, Crb1, Crispld2, Crygb, Crygn, Csf3r, Gip, Cxxc4, Cygb, Cyth3, Dcaf15, Ddx51, Dhtkd1, Dhx35, Diaph1, Drd5,
Dtwd2, Dusp22, DYNLT1, Egflam, En1, En2, Ephb1, Ern1, Errfi1, Exosc5, Fam151b, Fam181b, Fam3b, Fat1, Fbxo5, Fchsd2, Fen1, Fermt1, Fhit, Flii, Fto, Gabrq, Galnt5, Gata3, Gdf10,
Gdf3, Gdpd2, Ggps1, Gjd3, Gjd4, Glb1, Glra3, Gng13, Gpc5, Gpld1, Gpr149, Gpsm1, Grid2, Hcfc1r1, Heatr5a, Hepacam, Hibch, Hjv, Hmcn1, Hmgcll1, Igsf10, Il12a, Il1rl1, Iqcb1, Irx4,
Itga8, Itga9, Kcnk5, Kcnmb2, Kctd4, KIAA2018, Kitl, Klhl1, Klhl14, Klhl8, Klk10, Krt14, Lepr, Lhx1, Lif, Lilrb4a, LOC100507656, LOC390937, Lpcat1, Lpcat2, Lrrc24, Lrriq4, Lvrn, Lypd6b, Mab21l1,
Maoa, Mapkbp1, Max, Mecp2, Metrn, Mogs, Mrap2, Mustn1, Myl9, Naxe, Ncam1, Nek2, Nek3, Neurod1, Neurod4, Nfatc2, Nhej1, Ninl, Npnt, Nsun4, Ntn1, Nup210l, Oas2, Ogg1, Or4b1,
Or51d1, Orai3, Paip2b, Palld, Pard3b, Pax5, Pbk, Pbx3, PCDHGB3, Pcdhgc4, Pcp2, Pcyt2, Peds1, Peg3, Pheta2, Phf8, Phtf1, Pkmyt1, Plin5, Plxdc1, Pnck, Polg2, Ppl, Prkaa1, Prkg1,
Prss57, Ptch1, Ptprc, Ptprm, Ptx3, Qtrt2, Rab9b, Rac3, Recql, Rel, Rgs10, Rictor, Rimklb, Rpgrip1l, Rps18, Rps20, RPS4Y1, Rras, Rundc3b, Ruvbl2, Rwdd2a, S100a13, S100a14, S1pr2, S1pr3,
Sall2, Sarnp, Saxo6, Scamp1, Sema3f, Sema7a, Senp8, Shroom4, Six6, Slc10a4, Slc22a4, Slc35h1, Slc4a4, Slc7a6, Slc9a3, Smarcal1, Spag11b, Sparc, Spats1, Spem1, Stac, Stag2, Stbd1, Stk17b, Sun3,
Tacr2, Me1, Tcf7l1, Tex13b, Tfcp2l1, Timp4, Tjp2, Tmco6, Tmem150b, Tmem19, Tmem86b, Tmem95, Tmie, Tmx4, Tnfrsf17, Tnks, Tnni3, Top1mt, TPD52L3, Traf1, Trhr, Tsen15, Tsks, Tyr, Tyrp1,
Ube3d, Ubr1, Upk2, Usp47, Usp6nl, Usp9x, Vegfb, Vma12, Vsx1, Washc4, Wbp2nl, Wdfy2, Wdr41, Wtap, Xkr6, Zfp219, Zfp526, Zfp551, Zfp667, Zfp90, Zfp92, Zfp93, Zik1, ZNF189, ZNF449,
ZNF483

Down-regulated or lower (300):
Abl2, Acvr1c, Adamts20, Adamts6, Aldh3b1, Alg9, Ankrd28, Anxa13, Ap3b1, Arg1, Arhgap25, Arhgap30, Arhgef16, Arl6, Arl5b, Arr3, Arrdc2, Asb15, Ascl2, Atf3, Rad54l, Aurkc, Bcl2l2, Bcl3, Bend3,
Bhlha15, Bhmt, Bhmt2, C10ORF11, C10ORF62, C11ORF24, C12ORF60, C19ORF25, C1d, C1ORF85, C20ORF141, C22ORF23, C2ORF57, C2ORF88, C4ORF17, C4ORF22, C6ORF15, C8ORF37, C9ORF40, Carm1, Casp7, Casp8ap2, Ccdc182, Ccnj, Ccs,
Cct6b, Cd46, Cd86, Cdc14b, Cdc42ep5, Cetn3, Chek1, Ciao3, Cib3, Cimap1c, Cinp, Clcc1, Clec12a, Clec4g, Clybl, Cnga4, Cnmd, Cnot6l, Cnot8, COMMD3-BMI1, Cox16, Cox4i2, Csrnp2, Ctsk, Cxcl17,
CYP3A5, Cyth2, Ddx3x, Deptor, Dmbt1, Dnaja4, Dnase2a, Dpep2, Dpm3, Dpyd, Efcab7, Eif4enif1, Elmo3, Enpp3, Entpd5, Epcam, Ercc8, Eya2, Fam53a, Fancb, Farp2, Fars2, Fbxw4, Fcgr2b, Fgf15,
Foxg1, Ftcd, Fzd2, Fzd6, G6pc1, Galc, Galnt4, Gas2l1, Gas2l3, Gask1a, Gbp6, Gemin4, Gemin5, Glipr2, Glt6d1, Gp6, Grhpr, Gtf3c5, Hacd4, Hao2, Hmgb4, Hoxb6, Hscb, Htr2b, Hyal1,
Ifi35, Ifit1bl2, Igsf6, Il4, Irf4, ISY1-RAB43, Itgam, Izumo1r, Jmjd4, Klhl21, Klhl32, Klhl34, Krt17, Krt84, Lancl2, Lep, Lig4, Limk1, LOC102723899, Lyg2, Lypd3, Mark4, Mb, Mboat1, Mc3r,
Mei1, Mettl22, Mia2, Mical1, Micos10, Mkrn1, Mmrn1, Mgat1, Mpg, Mpzl2, Mr1, Mrps23, Mtfr1, Mtmr10, Mtrf1l, Mtx2, Myod1, Mzf1, Naa16, Nars2, Nck2, Nectin2, Neurl2, Nfatc1, Nkain2,
Nop16, Npm3, Nr1h4, Nrarp, Nsun6, Nudt6, Olfml1, Or2t1, Or2t6, OR4C45, Or56a3, Or6f1, Pard3, Pcgf1, Pdc, Peli1, Pgk2, Phf7, Pigw, Pik3r4, Pkd1l2, Pla2g3, Plac1, Plac8, Plpp2,
Pnliprp1, Pnliprp2, Poc1a, Poglut2, Pou2af3, Ppef2, Ppih, Ppp1ca, Ppwd1, Prdm9, Prf1, Prkab1, Prox1, Prpf40b, Prpsap1, Psmg3, Qprt, Rad51ap1, Ramp1, Ramp2, Rassf7, Rcc1l, REG1A, Rhebl1, Riok1,
Zfp36, Rnf144b, Rnf2, Rpl3l, Rpp40, Sec16a, Sec63, Sft2d2, Sfxn2, Sh3rf3, Shmt1, Sim1, Slc12a7, Slc16a10, Slc25a32, Slc26a2, Slc2a4, Slc4a1, Slc5a8, Smtnl2, Snrpd2, Spata7, Srpx, Srsf11, Sspn,
Sult1c2, Surf6, T, Tab2, Tap2, Tapbpl, Tarm1, Tas2r146-ps1, Tbck, Tceanc, Tent5b, Thrb, Thumpd1, Timm22, Tiparp, Tlr9, Tmem114, Tmem209, Tmem53, Tnfaip8l1, Tnfsf15, Tpp2, Trib3, Trpm6, Tsen34,
Tspan33, Ttl, Twf2, Twsg1, Ube2z, Ubqlnl, Ulbp1, Upf2, Vkorc1, Vps16, Vps4a, Vps54, Wdr74, Wee2, Wipf1, Wnt16, Zdhhc21, Zdhhc5, Zfp3, Zfp42, Zfp691, Zfp697, Zfp786, ZNF286A, Zxdc

Set: Parabrachial nucleus, lateral division, superior lateral part
